Gene set: H2461
Species: Homo sapiens
Database: Harmonizome dataset COSMIC Cell Line Gene Mutation Profiles
Description: cell line derived from -666 (Catalogue of Somatic Mutations In Cancer)
Set type: cell line
Association: gene-cell line associations by mutation of gene in cell line
Measurement: gene mutation by data aggregation

Genes (240):
SV2B, CRY2, HERC1, IL17RE, CENPT, PTPRD, MYH13, LRRTM4, RNF122, CCNT1, LPCAT2, RAD23A, ZNF292, ZNF267, KRTAP4-12, ADGRE2, MYBPC2, RAC1, NPR2, MRPL50, RRBP1, UBXN6, PNLIPRP1, DHX8, OR2T3,
SLC18A1, LRRCC1, PCMTD2, ZNF235, DOT1L, PLCB1, PPIE, ARHGAP21, RAPGEF3, TTK, KRT74, AXIN1, NUMB, SETD4, IGDCC4, ADGRL3, LAMA3, ZNF382, QDPR, HIVEP2, EXOSC5, DMXL1, SLC8A3, DDX12P, FHIP1A,
KIAA1671, FBXO39, PPP4R3A, TPO, LMX1B, GPAT2, FRMPD4, ZNF518B, PALM, AZU1, BICRAL, PLEKHH1, ARL10, KASH5, SNCAIP, AGAP3, DSG4, CLDN6, ANKFN1, SLC17A9, LRIG1, MRPS31, ASXL3, MYO18A, GJA10,
DBH, AGBL1, GPATCH1, ADAM18, MLLT10, ZSWIM3, YES1, TMC7, CYP11B2, DDB1, LRP1B, ADAMTSL2, CRTC1, KLHL17, CLDN14, MCM4, YY1, PLEKHN1, MUC3B, PLA2R1, STXBP1, PRKG2, SRRM3, STOX1, ANO1,
MCPH1, KRT28, CD47, KIFC1, REEP4, PTPRU, JMJD7-PLA2G4B, CES2, HEATR1, PDCL, VPS18, FBLN7, GOLGB1, MROH2A, ZNF654, TBC1D9, SLC17A8, CD300A, CDC27, PRX, HHIP, CPAMD8, CDH10, TGM7, POU2F3,
CEBPZ, RUVBL2, ETFBKMT, CDH1, CD2BP2, MYOM1, BAX, UIMC1, CTTNBP2, TEX15, SLITRK5, UBA6, VEPH1, JUP, BMP10, MOGAT1, SDR42E1, CACNA1S, MPDZ, DOCK4, OR5H2, UMODL1, TMC8, SLC12A9, GLT1D1,
ZNF438, OSGEPL1, KIF11, DAGLB, PPP5C, BBS4, BCDIN3D, BAP1, KRTAP5-5, SLC6A5, CRYBA1, FOXJ3, GAP43, DNAJA2, ZNF491, SPHKAP, PLB1, ZNF805, POLR2A, RBM20, SASH1, PGLYRP4, TRAPPC2B, CFAP100, RIF1,
SORBS2, NLRP13, ANKRD36C, HDAC7, DRD1, HDAC9, PCDHGA6, GALNTL5, SMC3, DDX19B, TNXB, CLSPN, BNIP3, SCN7A, TMEM67, RHOBTB1, FAM90A20, OASL, C9, UVSSA, CNST, TDRD6, STOX2, SPTLC3, OR5L2,
GABRA2, RUNDC3A, TUBGCP5, ZXDA, MUC3A, ZNF800, CHAT, DNMBP, FBXL4, CBL, ADRA1A, GTPBP4, ZNF649, DPP9, GNE, ATF7IP, COL1A2, GNPAT, EPB41L4A, MYEOV, CCDC142, SPARC, STAU1, OR2T2, PVRIG,
PEAR1, GNPTG, ZNF213, COL24A1, STK32A, SART1, TRUB2, OR10Q1, EPHB1, GNAT2, LOXHD1, DMXL2, TUBGCP2, ARHGAP31, HYDIN
